microRNA set: nuclear mRNA surveillance of mRNA 3'-end processing (GO:0071031)
Species: Homo sapiens
Database: miEAA, GO Annotations indirect mature

microRNAs (1):
hsa-miR-365a-3p
